microRNA set: GO0032091 negative regulation of protein binding
Species: Mus musculus
Database: miEAA, miRWalk GO mature

microRNAs (22):
- mmu-miR-19b-3p
- mmu-miR-301b-3p
- mmu-miR-29b-3p
- mmu-miR-24-3p
- mmu-miR-30e-5p
- mmu-miR-27b-3p
- mmu-let-7b-5p
- mmu-miR-17-5p
- mmu-miR-15a-5p
- mmu-miR-425-5p
- mmu-miR-107-3p
- mmu-miR-709
- mmu-miR-9-5p
- mmu-miR-140-5p
- mmu-miR-340-5p
- mmu-miR-451a
- mmu-miR-449a-5p
- mmu-miR-297a-5p
- mmu-let-7c-5p
- mmu-miR-103-3p
- mmu-miR-7b-5p
- mmu-miR-124-3p
